non-canonical Wnt signaling pathway (GO:0035567)
Caenorhabditis elegans, WormEnrichr library GO Biological Process AutoRIF Predicted zscore

Set type: genes predicted for the term from their co-expression with genes already linked to it

Genes (200):
ceh-16, hmp-1, top-1, chd-7, swsn-4, chdp-1, tres-1, T23C6.4, cbp-1, nfyb-1, inx-3, F43G6.4, nova-1, lmp-1, sox-2, C34F6.9, bet-1, C16H3.3, cfz-2, T22B7.4, F07H5.13, epc-1, pha-4, din-1, F48F7.6,
F09C8.2, apb-1, mbk-2, hmg-11, efhd-1, Y48G1C.12, swan-2, ZK484.3, C08F1.10, aho-3, C40A11.3, sax-3, mec-8, rabr-1, F53B3.5, dpy-27, dpy-21, selt-1.1, plr-1, cyd-1, clec-266, inx-2, mig-13, C35E7.5, casc-3,
EEED8.15, C56E6.2, C05E11.3, goa-1, pab-2, atf-6, dhhc-1, ldb-1, igcm-3, F33E2.5, hel-1, ins-34, ash-2, T24B8.3, swsn-3, ags-3, Y17G9B.2, his-24, ain-1, R148.5, tcl-2, C06A6.2, cki-1, fox-1, C52B9.8,
C05A9.2, R10E11.6, C05D9.7, sek-3, ceh-86, sto-1, F52G3.1, arf-1, faxc-1, hmg-1.1, T23F11.4, ceh-58, eya-1, spat-3, F13C5.2, mnp-1, cst-1, flcn-1, cec-1, cwn-2, nra-3, dpy-22, sex-1, unc-84, C40A11.2,
kal-1, flh-2, cdc-25.2, mab-20, R11G1.7, lin-66, F53H1.4, Y49F6C.2, F59C12.3, T02E9.5, lsy-22, vab-23, syd-2, bath-9, cTel55X.1, dnj-14, mig-2, cdc-14, hil-3, xnp-1, epn-1, F57G12.1, exc-4, atg-5, lsy-2,
let-607, hmg-1.2, Y49A10A.2, ceh-27, ceh-38, gldi-4, lin-26, F31A3.5, C06E1.1, rnst-2, Y65A5A.1, F28B4.4, let-526, cec-8, F58H1.5, F54E7.9, cey-1, skr-21, bet-2, htz-1, cnt-2, bath-38, T09B4.5, swsn-7, K04B12.2,
arx-6, ceh-13, pqn-21, T26C12.3, T03F1.6, cht-1, let-418, F08G12.1, lgl-1, mls-2, his-72, baz-2, lnp-1, F20C5.6, lin-40, pxd-1, ceh-20, bed-2, hpk-1, F35D2.3, R10E4.1, pbrm-1, unc-62, pptr-1, T07A9.15,
gei-4, EEED8.2, C33D9.6, elt-1, afd-1, nuaf-6, hmr-1, dsh-1, F54D5.5, hlh-14, ZK512.1, T28F4.1, sdn-1, C17H11.6, ebax-1, tsp-21, atz-1, fbxc-51, C40A11.6, let-19, irx-1, spig-12, R02D5.1, ZK1053.4, cdt-1
